microRNA set: mitochondrial intermembrane space (GO:0005758)
Species: Homo sapiens
Database: miEAA, GO Annotations indirect mature

microRNAs (958):
hsa-let-7a-2-3p, hsa-let-7a-5p, hsa-let-7b-5p, hsa-let-7c-3p, hsa-let-7c-5p, hsa-let-7d-5p, hsa-let-7e-5p, hsa-let-7f-5p, hsa-let-7g-3p, hsa-let-7g-5p, hsa-let-7i-5p, hsa-miR-1-3p, hsa-miR-100-3p, hsa-miR-100-5p, hsa-miR-101-5p, hsa-miR-106a-5p, hsa-miR-106b-3p, hsa-miR-106b-5p, hsa-miR-10a-5p, hsa-miR-1180-3p, hsa-miR-1182, hsa-miR-1185-5p, hsa-miR-1193, hsa-miR-1200, hsa-miR-1207-3p,
hsa-miR-1207-5p, hsa-miR-122-5p, hsa-miR-1224-3p, hsa-miR-1226-5p, hsa-miR-1227-3p, hsa-miR-1228-3p, hsa-miR-1229-3p, hsa-miR-122b-3p, hsa-miR-1234-3p, hsa-miR-1236-3p, hsa-miR-124-3p, hsa-miR-1247-3p, hsa-miR-1251-3p, hsa-miR-1252-3p, hsa-miR-125a-3p, hsa-miR-125a-5p, hsa-miR-125b-5p, hsa-miR-126-5p, hsa-miR-1260a, hsa-miR-1260b, hsa-miR-1262, hsa-miR-1264, hsa-miR-127-5p, hsa-miR-1275, hsa-miR-1277-5p,
hsa-miR-128-3p, hsa-miR-1283, hsa-miR-1284, hsa-miR-1285-3p, hsa-miR-1285-5p, hsa-miR-1289, hsa-miR-129-5p, hsa-miR-1290, hsa-miR-1292-3p, hsa-miR-1293, hsa-miR-1294, hsa-miR-1295b-3p, hsa-miR-1296-5p, hsa-miR-1297, hsa-miR-1298-5p, hsa-miR-1304-3p, hsa-miR-1304-5p, hsa-miR-1305, hsa-miR-1306-5p, hsa-miR-1307-3p, hsa-miR-130b-3p, hsa-miR-130b-5p, hsa-miR-1321, hsa-miR-1323, hsa-miR-133a-3p,
hsa-miR-1343-3p, hsa-miR-136-5p, hsa-miR-141-3p, hsa-miR-142-5p, hsa-miR-143-3p, hsa-miR-143-5p, hsa-miR-144-3p, hsa-miR-147a, hsa-miR-148a-3p, hsa-miR-148b-5p, hsa-miR-149-3p, hsa-miR-149-5p, hsa-miR-150-5p, hsa-miR-153-3p, hsa-miR-153-5p, hsa-miR-155-5p, hsa-miR-1587, hsa-miR-15a-5p, hsa-miR-15b-5p, hsa-miR-16-1-3p, hsa-miR-16-5p, hsa-miR-17-5p, hsa-miR-181a-2-3p, hsa-miR-181a-5p, hsa-miR-181b-5p,
hsa-miR-181c-5p, hsa-miR-181d-5p, hsa-miR-1827, hsa-miR-185-3p, hsa-miR-186-3p, hsa-miR-186-5p, hsa-miR-187-3p, hsa-miR-187-5p, hsa-miR-190a-3p, hsa-miR-1910-3p, hsa-miR-1915-3p, hsa-miR-192-5p, hsa-miR-193a-3p, hsa-miR-193a-5p, hsa-miR-193b-3p, hsa-miR-193b-5p, hsa-miR-195-5p, hsa-miR-196a-3p, hsa-miR-196a-5p, hsa-miR-197-3p, hsa-miR-1976, hsa-miR-199a-5p, hsa-miR-199b-5p, hsa-miR-19b-3p, hsa-miR-200a-3p,
hsa-miR-200a-5p, hsa-miR-200b-3p, hsa-miR-200b-5p, hsa-miR-200c-3p, hsa-miR-202-3p, hsa-miR-203a-3p, hsa-miR-203b-3p, hsa-miR-204-5p, hsa-miR-206, hsa-miR-208a-3p, hsa-miR-208b-3p, hsa-miR-20a-5p, hsa-miR-20b-5p, hsa-miR-21-3p, hsa-miR-210-5p, hsa-miR-211-5p, hsa-miR-2113, hsa-miR-2114-3p, hsa-miR-2116-3p, hsa-miR-212-5p, hsa-miR-214-3p, hsa-miR-215-3p, hsa-miR-215-5p, hsa-miR-216a-3p, hsa-miR-216b-5p,
hsa-miR-218-5p, hsa-miR-219b-3p, hsa-miR-22-3p, hsa-miR-221-3p, hsa-miR-222-3p, hsa-miR-223-3p, hsa-miR-2276-3p, hsa-miR-2278, hsa-miR-2392, hsa-miR-23b-3p, hsa-miR-24-3p, hsa-miR-2467-3p, hsa-miR-25-3p, hsa-miR-2681-5p, hsa-miR-26a-1-3p, hsa-miR-26a-2-3p, hsa-miR-26a-5p, hsa-miR-26b-5p, hsa-miR-27a-3p, hsa-miR-27b-3p, hsa-miR-28-5p, hsa-miR-2861, hsa-miR-296-5p, hsa-miR-297, hsa-miR-298,
hsa-miR-299-5p, hsa-miR-29a-3p, hsa-miR-302a-3p, hsa-miR-302b-3p, hsa-miR-302c-3p, hsa-miR-302d-3p, hsa-miR-302e, hsa-miR-302f, hsa-miR-3065-3p, hsa-miR-3065-5p, hsa-miR-3074-5p, hsa-miR-30a-3p, hsa-miR-30a-5p, hsa-miR-30c-1-3p, hsa-miR-30c-2-3p, hsa-miR-30c-5p, hsa-miR-30d-3p, hsa-miR-30e-3p, hsa-miR-31-3p, hsa-miR-31-5p, hsa-miR-3115, hsa-miR-3116, hsa-miR-3120-5p, hsa-miR-3121-5p, hsa-miR-3122,
hsa-miR-3124-3p, hsa-miR-3126-5p, hsa-miR-3127-3p, hsa-miR-3127-5p, hsa-miR-3128, hsa-miR-3130-3p, hsa-miR-3134, hsa-miR-3135b, hsa-miR-3136-5p, hsa-miR-3139, hsa-miR-3140-5p, hsa-miR-3144-3p, hsa-miR-3147, hsa-miR-3149, hsa-miR-3150b-3p, hsa-miR-3152-3p, hsa-miR-3155a, hsa-miR-3155b, hsa-miR-3156-3p, hsa-miR-3157-5p, hsa-miR-3160-3p, hsa-miR-3163, hsa-miR-3165, hsa-miR-3168, hsa-miR-3170,
hsa-miR-3175, hsa-miR-3176, hsa-miR-3183, hsa-miR-3184-3p, hsa-miR-3184-5p, hsa-miR-3186-5p, hsa-miR-3187-3p, hsa-miR-3187-5p, hsa-miR-3190-3p, hsa-miR-3190-5p, hsa-miR-3194-3p, hsa-miR-3194-5p, hsa-miR-3198, hsa-miR-3200-5p, hsa-miR-3202, hsa-miR-320a-3p, hsa-miR-320b, hsa-miR-320c, hsa-miR-324-5p, hsa-miR-329-3p, hsa-miR-331-3p, hsa-miR-335-3p, hsa-miR-335-5p, hsa-miR-342-3p, hsa-miR-342-5p,
hsa-miR-34a-3p, hsa-miR-34a-5p, hsa-miR-34b-3p, hsa-miR-3606-3p, hsa-miR-3609, hsa-miR-361-3p, hsa-miR-361-5p, hsa-miR-3612, hsa-miR-3613-3p, hsa-miR-3614-5p, hsa-miR-3616-5p, hsa-miR-3617-5p, hsa-miR-362-3p, hsa-miR-3620-5p, hsa-miR-3622a-3p, hsa-miR-3622b-3p, hsa-miR-363-5p, hsa-miR-3652, hsa-miR-3658, hsa-miR-3659, hsa-miR-3663-5p, hsa-miR-3664-3p, hsa-miR-3664-5p, hsa-miR-3671, hsa-miR-3672,
hsa-miR-3674, hsa-miR-3675-5p, hsa-miR-3677-5p, hsa-miR-3679-3p, hsa-miR-3680-5p, hsa-miR-3681-3p, hsa-miR-3682-3p, hsa-miR-3682-5p, hsa-miR-3685, hsa-miR-3688-3p, hsa-miR-369-3p, hsa-miR-3690, hsa-miR-3691-3p, hsa-miR-370-3p, hsa-miR-370-5p, hsa-miR-3714, hsa-miR-371a-5p, hsa-miR-371b-5p, hsa-miR-372-3p, hsa-miR-372-5p, hsa-miR-373-3p, hsa-miR-373-5p, hsa-miR-374a-5p, hsa-miR-374b-5p, hsa-miR-374c-5p,
hsa-miR-375-3p, hsa-miR-376c-3p, hsa-miR-377-3p, hsa-miR-378a-3p, hsa-miR-378a-5p, hsa-miR-378g, hsa-miR-382-3p, hsa-miR-383-3p, hsa-miR-384, hsa-miR-3910, hsa-miR-3913-3p, hsa-miR-3913-5p, hsa-miR-3915, hsa-miR-3918, hsa-miR-3922-3p, hsa-miR-3925-3p, hsa-miR-3926, hsa-miR-3927-3p, hsa-miR-3928-3p, hsa-miR-3928-5p, hsa-miR-3929, hsa-miR-3934-5p, hsa-miR-3938, hsa-miR-3941, hsa-miR-3942-3p,
hsa-miR-3978, hsa-miR-410-3p, hsa-miR-423-3p, hsa-miR-423-5p, hsa-miR-424-5p, hsa-miR-425-5p, hsa-miR-4251, hsa-miR-4252, hsa-miR-4257, hsa-miR-4263, hsa-miR-4264, hsa-miR-4267, hsa-miR-4270, hsa-miR-4279, hsa-miR-4283, hsa-miR-4284, hsa-miR-4287, hsa-miR-429, hsa-miR-4291, hsa-miR-4294, hsa-miR-4300, hsa-miR-4301, hsa-miR-4302, hsa-miR-4307, hsa-miR-4309,
hsa-miR-4312, hsa-miR-4316, hsa-miR-4327, hsa-miR-4328, hsa-miR-4330, hsa-miR-4423-5p, hsa-miR-4425, hsa-miR-4428, hsa-miR-4430, hsa-miR-4432, hsa-miR-4433a-3p, hsa-miR-4434, hsa-miR-4435, hsa-miR-4436b-3p, hsa-miR-4436b-5p, hsa-miR-4437, hsa-miR-4438, hsa-miR-4439, hsa-miR-4441, hsa-miR-4443, hsa-miR-4446-3p, hsa-miR-4453, hsa-miR-4455, hsa-miR-4456, hsa-miR-4458,
hsa-miR-4460, hsa-miR-4465, hsa-miR-4468, hsa-miR-4470, hsa-miR-4474-5p, hsa-miR-4476, hsa-miR-4478, hsa-miR-4480, hsa-miR-4483, hsa-miR-4486, hsa-miR-4487, hsa-miR-4489, hsa-miR-4492, hsa-miR-4493, hsa-miR-4498, hsa-miR-4500, hsa-miR-4501, hsa-miR-4505, hsa-miR-4506, hsa-miR-450a-1-3p, hsa-miR-450b-3p, hsa-miR-4510, hsa-miR-4512, hsa-miR-4513, hsa-miR-4516,
hsa-miR-451b, hsa-miR-4522, hsa-miR-4524a-3p, hsa-miR-4524b-3p, hsa-miR-4525, hsa-miR-4533, hsa-miR-4534, hsa-miR-4537, hsa-miR-4538, hsa-miR-454-5p, hsa-miR-455-3p, hsa-miR-4632-5p, hsa-miR-4633-5p, hsa-miR-4634, hsa-miR-4635, hsa-miR-4638-3p, hsa-miR-4638-5p, hsa-miR-4639-3p, hsa-miR-4641, hsa-miR-4642, hsa-miR-4643, hsa-miR-4649-3p, hsa-miR-4649-5p, hsa-miR-4651, hsa-miR-4656,
hsa-miR-4659a-5p, hsa-miR-4659b-5p, hsa-miR-466, hsa-miR-4662a-5p, hsa-miR-4664-5p, hsa-miR-4665-5p, hsa-miR-4667-3p, hsa-miR-4668-3p, hsa-miR-4668-5p, hsa-miR-4670-3p, hsa-miR-4672, hsa-miR-4674, hsa-miR-4675, hsa-miR-4676-5p, hsa-miR-4680-3p, hsa-miR-4680-5p, hsa-miR-4684-5p, hsa-miR-4685-3p, hsa-miR-4688, hsa-miR-4689, hsa-miR-4690-5p, hsa-miR-4695-3p, hsa-miR-4695-5p, hsa-miR-4696, hsa-miR-4701-3p,
hsa-miR-4701-5p, hsa-miR-4703-3p, hsa-miR-4704-3p, hsa-miR-4708-5p, hsa-miR-4710, hsa-miR-4713-5p, hsa-miR-4715-3p, hsa-miR-4716-3p, hsa-miR-4716-5p, hsa-miR-4722-3p, hsa-miR-4722-5p, hsa-miR-4723-3p, hsa-miR-4723-5p, hsa-miR-4724-3p, hsa-miR-4726-3p, hsa-miR-4727-3p, hsa-miR-4728-5p, hsa-miR-4729, hsa-miR-4731-3p, hsa-miR-4731-5p, hsa-miR-4732-5p, hsa-miR-4733-5p, hsa-miR-4735-5p, hsa-miR-4739, hsa-miR-4741,
hsa-miR-4743-5p, hsa-miR-4747-5p, hsa-miR-4753-3p, hsa-miR-4755-3p, hsa-miR-4755-5p, hsa-miR-4756-3p, hsa-miR-4756-5p, hsa-miR-4757-5p, hsa-miR-4763-3p, hsa-miR-4763-5p, hsa-miR-4766-5p, hsa-miR-4768-3p, hsa-miR-4768-5p, hsa-miR-4770, hsa-miR-4772-3p, hsa-miR-4775, hsa-miR-4776-3p, hsa-miR-4778-3p, hsa-miR-4779, hsa-miR-4781-3p, hsa-miR-4783-3p, hsa-miR-4784, hsa-miR-4789-3p, hsa-miR-4789-5p, hsa-miR-4793-3p,
hsa-miR-4795-5p, hsa-miR-4796-3p, hsa-miR-4797-5p, hsa-miR-4801, hsa-miR-483-5p, hsa-miR-484, hsa-miR-485-5p, hsa-miR-487b-3p, hsa-miR-489-3p, hsa-miR-492, hsa-miR-493-5p, hsa-miR-494-3p, hsa-miR-495-3p, hsa-miR-496, hsa-miR-497-5p, hsa-miR-498-5p, hsa-miR-499a-5p, hsa-miR-5001-5p, hsa-miR-5006-3p, hsa-miR-5008-5p, hsa-miR-5009-3p, hsa-miR-500a-5p, hsa-miR-500b-3p, hsa-miR-501-5p, hsa-miR-5010-3p,
hsa-miR-5010-5p, hsa-miR-5011-5p, hsa-miR-504-3p, hsa-miR-505-3p, hsa-miR-506-3p, hsa-miR-508-5p, hsa-miR-5089-5p, hsa-miR-5093, hsa-miR-510-5p, hsa-miR-512-3p, hsa-miR-512-5p, hsa-miR-513a-3p, hsa-miR-513a-5p, hsa-miR-513c-3p, hsa-miR-513c-5p, hsa-miR-514b-5p, hsa-miR-515-5p, hsa-miR-516a-3p, hsa-miR-516b-3p, hsa-miR-5186, hsa-miR-5189-3p, hsa-miR-5189-5p, hsa-miR-5193, hsa-miR-5196-5p, hsa-miR-5197-3p,
hsa-miR-519d-3p, hsa-miR-519d-5p, hsa-miR-519e-5p, hsa-miR-520a-3p, hsa-miR-520b-3p, hsa-miR-520c-3p, hsa-miR-520d-3p, hsa-miR-520e-3p, hsa-miR-520f-5p, hsa-miR-520g-3p, hsa-miR-520h, hsa-miR-526b-3p, hsa-miR-526b-5p, hsa-miR-532-3p, hsa-miR-539-5p, hsa-miR-544b, hsa-miR-545-3p, hsa-miR-548a-3p, hsa-miR-548a-5p, hsa-miR-548aa, hsa-miR-548ab, hsa-miR-548ac, hsa-miR-548ad-5p, hsa-miR-548ae-3p, hsa-miR-548ae-5p,
hsa-miR-548ah-3p, hsa-miR-548ah-5p, hsa-miR-548aj-3p, hsa-miR-548ak, hsa-miR-548am-3p, hsa-miR-548am-5p, hsa-miR-548ao-5p, hsa-miR-548ap-3p, hsa-miR-548ap-5p, hsa-miR-548aq-3p, hsa-miR-548aq-5p, hsa-miR-548ar-3p, hsa-miR-548ar-5p, hsa-miR-548as-3p, hsa-miR-548as-5p, hsa-miR-548at-3p, hsa-miR-548au-5p, hsa-miR-548av-3p, hsa-miR-548av-5p, hsa-miR-548ax, hsa-miR-548ay-3p, hsa-miR-548ay-5p, hsa-miR-548az-3p, hsa-miR-548az-5p, hsa-miR-548b-5p,
hsa-miR-548bb-3p, hsa-miR-548bb-5p, hsa-miR-548c-3p, hsa-miR-548c-5p, hsa-miR-548d-3p, hsa-miR-548d-5p, hsa-miR-548e-3p, hsa-miR-548e-5p, hsa-miR-548f-3p, hsa-miR-548h-3p, hsa-miR-548h-5p, hsa-miR-548i, hsa-miR-548j-3p, hsa-miR-548j-5p, hsa-miR-548k, hsa-miR-548l, hsa-miR-548m, hsa-miR-548n, hsa-miR-548o-3p, hsa-miR-548o-5p, hsa-miR-548s, hsa-miR-548t-3p, hsa-miR-548t-5p, hsa-miR-548w, hsa-miR-548x-3p,
hsa-miR-548y, hsa-miR-548z, hsa-miR-550b-3p, hsa-miR-552-3p, hsa-miR-552-5p, hsa-miR-555, hsa-miR-5571-5p, hsa-miR-558, hsa-miR-5580-3p, hsa-miR-5580-5p, hsa-miR-5582-3p, hsa-miR-5584-3p, hsa-miR-5586-3p, hsa-miR-5587-5p, hsa-miR-5589-5p, hsa-miR-559, hsa-miR-5590-3p, hsa-miR-5590-5p, hsa-miR-5591-5p, hsa-miR-562, hsa-miR-567, hsa-miR-5681a, hsa-miR-5688, hsa-miR-569, hsa-miR-5690,
hsa-miR-5693, hsa-miR-5695, hsa-miR-5696, hsa-miR-5698, hsa-miR-570-3p, hsa-miR-5701, hsa-miR-5703, hsa-miR-573, hsa-miR-574-5p, hsa-miR-575, hsa-miR-576-3p, hsa-miR-578, hsa-miR-5787, hsa-miR-580-3p, hsa-miR-580-5p, hsa-miR-582-5p, hsa-miR-587, hsa-miR-588, hsa-miR-590-3p, hsa-miR-593-3p, hsa-miR-595, hsa-miR-603, hsa-miR-605-3p, hsa-miR-607, hsa-miR-6076,
hsa-miR-6077, hsa-miR-6079, hsa-miR-608, hsa-miR-6081, hsa-miR-6083, hsa-miR-6088, hsa-miR-6089, hsa-miR-609, hsa-miR-612, hsa-miR-6126, hsa-miR-6127, hsa-miR-6128, hsa-miR-6129, hsa-miR-613, hsa-miR-6130, hsa-miR-6131, hsa-miR-6132, hsa-miR-6133, hsa-miR-6134, hsa-miR-615-3p, hsa-miR-616-5p, hsa-miR-619-5p, hsa-miR-622, hsa-miR-623, hsa-miR-625-3p,
hsa-miR-625-5p, hsa-miR-627-3p, hsa-miR-629-3p, hsa-miR-630, hsa-miR-640, hsa-miR-641, hsa-miR-643, hsa-miR-646, hsa-miR-648, hsa-miR-649, hsa-miR-6499-3p, hsa-miR-650, hsa-miR-6501-3p, hsa-miR-6501-5p, hsa-miR-6504-3p, hsa-miR-6505-3p, hsa-miR-6506-5p, hsa-miR-6507-3p, hsa-miR-6507-5p, hsa-miR-6509-3p, hsa-miR-651-3p, hsa-miR-6510-3p, hsa-miR-6511a-3p, hsa-miR-6511a-5p, hsa-miR-6511b-3p,
hsa-miR-6511b-5p, hsa-miR-6512-3p, hsa-miR-6513-3p, hsa-miR-6513-5p, hsa-miR-6514-5p, hsa-miR-6515-3p, hsa-miR-6515-5p, hsa-miR-6516-5p, hsa-miR-652-3p, hsa-miR-653-3p, hsa-miR-653-5p, hsa-miR-655-3p, hsa-miR-661, hsa-miR-665, hsa-miR-668-3p, hsa-miR-671-5p, hsa-miR-6715a-3p, hsa-miR-6720-3p, hsa-miR-6720-5p, hsa-miR-6721-5p, hsa-miR-6722-5p, hsa-miR-6724-5p, hsa-miR-6726-5p, hsa-miR-6727-3p, hsa-miR-6728-3p,
hsa-miR-6728-5p, hsa-miR-6729-5p, hsa-miR-6734-3p, hsa-miR-6734-5p, hsa-miR-6735-5p, hsa-miR-6736-5p, hsa-miR-6737-5p, hsa-miR-6740-3p, hsa-miR-6741-3p, hsa-miR-6741-5p, hsa-miR-6742-3p, hsa-miR-6743-3p, hsa-miR-6744-3p, hsa-miR-6745, hsa-miR-6747-3p, hsa-miR-6747-5p, hsa-miR-6748-3p, hsa-miR-6748-5p, hsa-miR-6749-3p, hsa-miR-6751-5p, hsa-miR-6752-3p, hsa-miR-6754-5p, hsa-miR-6756-3p, hsa-miR-6756-5p, hsa-miR-6758-3p,
hsa-miR-6760-3p, hsa-miR-6761-5p, hsa-miR-6764-5p, hsa-miR-6765-3p, hsa-miR-6765-5p, hsa-miR-6766-5p, hsa-miR-6769a-3p, hsa-miR-6769a-5p, hsa-miR-6769b-3p, hsa-miR-6769b-5p, hsa-miR-6771-3p, hsa-miR-6772-5p, hsa-miR-6773-3p, hsa-miR-6773-5p, hsa-miR-6776-5p, hsa-miR-6778-3p, hsa-miR-6779-5p, hsa-miR-6782-3p, hsa-miR-6783-3p, hsa-miR-6784-3p, hsa-miR-6785-5p, hsa-miR-6787-3p, hsa-miR-6788-5p, hsa-miR-6790-3p, hsa-miR-6791-3p,
hsa-miR-6793-3p, hsa-miR-6794-3p, hsa-miR-6794-5p, hsa-miR-6796-3p, hsa-miR-6797-3p, hsa-miR-6799-5p, hsa-miR-6800-3p, hsa-miR-6801-3p, hsa-miR-6801-5p, hsa-miR-6802-3p, hsa-miR-6803-5p, hsa-miR-6806-3p, hsa-miR-6807-5p, hsa-miR-6808-3p, hsa-miR-6808-5p, hsa-miR-6809-3p, hsa-miR-6810-3p, hsa-miR-6811-5p, hsa-miR-6812-5p, hsa-miR-6814-5p, hsa-miR-6815-3p, hsa-miR-6817-3p, hsa-miR-6818-5p, hsa-miR-6819-3p, hsa-miR-6819-5p,
hsa-miR-6821-3p, hsa-miR-6823-3p, hsa-miR-6823-5p, hsa-miR-6828-5p, hsa-miR-6829-3p, hsa-miR-6829-5p, hsa-miR-6830-3p, hsa-miR-6831-5p, hsa-miR-6832-3p, hsa-miR-6832-5p, hsa-miR-6833-3p, hsa-miR-6833-5p, hsa-miR-6834-5p, hsa-miR-6836-3p, hsa-miR-6836-5p, hsa-miR-6838-3p, hsa-miR-6840-3p, hsa-miR-6843-3p, hsa-miR-6845-3p, hsa-miR-6848-3p, hsa-miR-6849-3p, hsa-miR-6852-5p, hsa-miR-6855-3p, hsa-miR-6855-5p, hsa-miR-6857-3p,
hsa-miR-6858-3p, hsa-miR-6858-5p, hsa-miR-6860, hsa-miR-6862-3p, hsa-miR-6864-3p, hsa-miR-6864-5p, hsa-miR-6867-3p, hsa-miR-6867-5p, hsa-miR-6869-5p, hsa-miR-6870-5p, hsa-miR-6871-5p, hsa-miR-6873-3p, hsa-miR-6873-5p, hsa-miR-6874-3p, hsa-miR-6875-5p, hsa-miR-6876-5p, hsa-miR-6877-3p, hsa-miR-6878-3p, hsa-miR-6878-5p, hsa-miR-6879-3p, hsa-miR-6879-5p, hsa-miR-6880-5p, hsa-miR-6883-3p, hsa-miR-6883-5p, hsa-miR-6884-5p,
hsa-miR-6887-3p, hsa-miR-6888-3p, hsa-miR-6888-5p, hsa-miR-6890-3p, hsa-miR-6890-5p, hsa-miR-6893-3p, hsa-miR-6893-5p, hsa-miR-6894-3p, hsa-miR-6894-5p, hsa-miR-7-5p, hsa-miR-708-5p, hsa-miR-7106-5p, hsa-miR-7107-5p, hsa-miR-7109-3p, hsa-miR-7109-5p, hsa-miR-7110-3p, hsa-miR-7111-5p, hsa-miR-7114-5p, hsa-miR-7151-3p, hsa-miR-7151-5p, hsa-miR-7152-5p, hsa-miR-7154-3p, hsa-miR-7155-5p, hsa-miR-7158-5p, hsa-miR-7159-5p,
hsa-miR-7160-5p, hsa-miR-7162-3p, hsa-miR-7162-5p, hsa-miR-744-3p, hsa-miR-744-5p, hsa-miR-7515, hsa-miR-758-3p, hsa-miR-759, hsa-miR-762, hsa-miR-764, hsa-miR-765, hsa-miR-766-3p, hsa-miR-766-5p, hsa-miR-769-3p, hsa-miR-7703, hsa-miR-7843-3p, hsa-miR-7843-5p, hsa-miR-7847-3p, hsa-miR-7850-5p, hsa-miR-7854-3p, hsa-miR-7855-5p, hsa-miR-7856-5p, hsa-miR-7973, hsa-miR-7977, hsa-miR-8054,
hsa-miR-8055, hsa-miR-8057, hsa-miR-8062, hsa-miR-8069, hsa-miR-8070, hsa-miR-8077, hsa-miR-8080, hsa-miR-8082, hsa-miR-8083, hsa-miR-8485, hsa-miR-873-3p, hsa-miR-874-5p, hsa-miR-875-5p, hsa-miR-877-3p, hsa-miR-877-5p, hsa-miR-887-5p, hsa-miR-891b, hsa-miR-892b, hsa-miR-9-5p, hsa-miR-920, hsa-miR-922, hsa-miR-92a-3p, hsa-miR-92b-3p, hsa-miR-93-3p, hsa-miR-93-5p,
hsa-miR-935, hsa-miR-937-3p, hsa-miR-939-3p, hsa-miR-940, hsa-miR-942-3p, hsa-miR-942-5p, hsa-miR-944, hsa-miR-98-5p
